# PMC11042538__F2

Organism: Homo sapiens
Source: Harmonizome dataset PFOCR Pathway Figure Associations 2024
Set type: pathway
Association: protein-pathway associations extracted from figures in published literature
Measurement: association by literature curation

Cellular senescence in cancer: molecular mechanisms and therapeutic targets (Pathway Figure Optical Character Recognition, )

Genes (14):
ASF1A, ATM, ATR, CEBPB, CGAS, GATA4, HIRA, IRF3, JAK2, ME3, MMP1, MTOR, STAT3, TNF

Study: PMC11042538
Link: https://pfocr.wikipathways.org/figures/PMC11042538__F2.html
